histone catabolic process
Candida albicans SC5314, Gene Ontology annotations

The chemical reactions and pathways resulting in the breakdown of a histone protein by individual cells.

Identifier: GO:0036205
Synonyms: histone protein catabolic process
Parent terms: is a protein catabolic process
Aspect: biological process
Evidence codes: IBA biological aspect of ancestor

Genes annotated directly (1):
- CAALFM_C405740CA (DNA-binding E3 ubiquitin-protein ligase): involved in, IBA
